Organism: Caenorhabditis elegans
Source: Alliance of Genome Resources disease annotations
Evidence codes: IEA electronic annotation

Associated genes (62):
- aagr-2 (P-type domain-containing protein): marker via orthology, IEA based on Si (Rno)
- acr-10 (AcetylCholine Receptor): implicated via orthology, IEA based on Chrna7 (Rno)
- acr-11 (AcetylCholine Receptor): implicated via orthology, IEA based on Chrna7 (Rno)
- acr-14 (AcetylCholine Receptor): implicated via orthology, IEA based on Chrna7 (Rno)
- acr-15 (Acetylcholine receptor subunit alpha-type acr-15): implicated via orthology, IEA based on Chrna7 (Rno)
- acr-16 (Acetylcholine receptor subunit alpha-type acr-16): implicated via orthology, IEA based on Chrna7 (Rno)
- acr-19 (AcetylCholine Receptor): implicated via orthology, IEA based on Chrna7 (Rno)
- acr-25 (AcetylCholine Receptor): implicated via orthology, IEA based on Chrna7 (Rno)
- acr-7 (Acetylcholine receptor subunit alpha-type acr-7): implicated via orthology, IEA based on Chrna7 (Rno)
- acr-9 (AcetylCholine Receptor): implicated via orthology, IEA based on Chrna7 (Rno)
- adm-4 (Disintegrin and metalloproteinase domain-containing protein 17 homolog): marker via orthology, IEA based on Adam17 (Rno)
- akt-1 (Serine/threonine-protein kinase akt-1): marker via orthology, IEA based on Akt1 (Rno)
- akt-2 (Serine/threonine-protein kinase akt-2): marker via orthology, IEA based on Akt1 (Rno)
- aqp-1 (Aquaporin): marker via orthology, IEA based on AQP7 (Hsa)
- aqp-2 (Aquaporin-9): marker via orthology, IEA based on AQP7 (Hsa)
- aqp-3 (Aquaporin-3): marker via orthology, IEA based on AQP7 (Hsa)
- aqp-7 (Aquaporin-9): marker via orthology, IEA based on AQP7 (Hsa)
- aqp-8 (Aquaporin-9): marker via orthology, IEA based on AQP7 (Hsa)
- argn-1 (Arginase): marker via orthology, IEA based on ARG1 (Hsa)
- arr-1 (Beta-arrestin arr-1): marker via orthology, IEA based on Arrb1 (Rno)
- atp-1 (ATP synthase subunit alpha, mitochondrial): marker via orthology, IEA based on Atp5f1a (Rno)
- cah-5 (Putative carbonic anhydrase 5): marker via orthology, IEA based on Ca1 (Rno)
- cah-6 (Carbonic anhydrase): marker via orthology, IEA based on Ca1 (Rno)
- ced-9 (Apoptosis regulator ced-9): marker via orthology, IEA based on Bcl2 (Rno)
- ckr-1 (G-protein coupled receptors family 1 profile domain-containing protein): implicated via orthology, IEA based on Cckbr (Rno)
- ckr-2 (G-protein coupled receptors family 1 profile domain-containing protein): implicated via orthology, IEA based on Cckbr (Rno)
- ctl-1 (Catalase-2): implicated via orthology, IEA based on Cat (Rno)
- ctl-2 (Peroxisomal catalase 1): implicated via orthology, IEA based on Cat (Rno)
- ctl-3 (Catalase): implicated via orthology, IEA based on Cat (Rno)
- dbl-1 (Protein dbl-1): marker via orthology, IEA based on Bmp6 (Rno)
- eat-2 (Neuronal acetylcholine receptor subunit eat-2): implicated via orthology, IEA based on Chrna7 (Rno)
- elt-1 (GATA-type domain-containing protein;Transcription factor elt-1): marker via orthology, IEA based on Gata3 (Rno)
- F58F12.1 (ATP synthase subunit delta, mitochondrial): marker via orthology, IEA based on Atp5f1d (Rno)
- F59F5.3 (Protein kinase domain-containing protein): marker via orthology, IEA based on Pdgfrb (Rno)
- hmg-1.2 (High mobility group protein 1.2): marker via orthology, IEA based on Hmgb1 (Rno)
- hsf-1 (Heat shock transcription factor hsf-1): marker via orthology, IEA based on Hsf1 (Rno)
- K03B8.6 (uncharacterized protein): marker via orthology, IEA based on Mmp9 (Rno)
- klo-1 (Glycoside hydrolase family 1 protein): marker via orthology, IEA based on Lct (Rno)
- klo-2 (Glycoside hydrolase family 1 protein): marker via orthology, IEA based on Lct (Rno)
- let-756 (Protein let-756): implicated via orthology, IEA based on FGF7 (Hsa), Fgf10 (Rno)
- mif-1 (L-dopachrome isomerase): implicated via orthology, IEA based on Mif (Rno)
- mlt-7 (Peroxidase mlt-7 light chain): marker via orthology, IEA based on Mpo (Rno)
- mpk-1 (Mitogen-activated protein kinase mpk-1): implicated via orthology, IEA based on Mapk3 (Rno) | marker via orthology, IEA based on Mapk1 (Rno)
- msh-2 (DNA mismatch repair proteins mutS family domain-containing protein): marker via orthology, IEA based on Msh2 (Rno)
- ocr-1 (ANK_REP_REGION domain-containing protein;Ion transport domain-containing protein): marker via orthology, IEA based on Trpv1 (Rno)
- ocr-4 (Ion transport domain-containing protein): marker via orthology, IEA based on Trpv1 (Rno)
- osm-9 (Ion transport domain-containing protein): marker via orthology, IEA based on Trpv1 (Rno)
- pat-2 (Integrin alpha pat-2): marker via orthology, IEA based on Itga4 (Rno)
- skn-1 (BZIP domain-containing protein;Protein skinhead-1): marker via orthology, IEA based on Nfe2l2 (Rno)
- sknr-1 (BZIP domain-containing protein): marker via orthology, IEA based on Nfe2l2 (Rno)
- skpo-1 (Peroxidase skpo-1): marker via orthology, IEA based on Mpo (Rno)
- skpo-2 (peroxidase): marker via orthology, IEA based on Mpo (Rno)
- slo-1 (BK channel;Calcium-activated potassium channel slo-1): marker via orthology, IEA based on Kcnma1 (Rno)
- snf-9 (Sodium-dependent nutrient amino acid transporter 1): marker via orthology, IEA based on Slc6a14 (Rno)
- tkr-2 (G-protein coupled receptors family 1 profile domain-containing protein): implicated via orthology, IEA based on Tacr2 (Rno) | marker via orthology, IEA based on Tacr1 (Rno), Tacr2 (Rno)
- tol-1 (TIR domain-containing protein): marker via orthology, IEA based on Tlr4 (Rno)
- ver-1 (Protein ver-1): marker via orthology, IEA based on Kdr (Rno), Pdgfra (Rno)
- ver-3 (Tyrosine-protein kinase receptor ver-3): marker via orthology, IEA based on Kdr (Rno)
- ver-4 (Tyrosine-protein kinase receptor ver-4): marker via orthology, IEA based on Kdr (Rno)
- zmp-2 (Matrix metalloproteinase-B): marker via orthology, IEA based on Mmp9 (Rno)
- zmp-3 (Matrix metalloproteinase-C): marker via orthology, IEA based on Mmp9 (Rno)
- zmp-5 (Peptidase metallopeptidase domain-containing protein): marker via orthology, IEA based on Mmp2 (Rno)

Further genes annotated to more specific terms (39):
- bli-3 (Dual oxidase 1)
- cki-2 (Cyclin-dependent kinase inhibitor domain-containing protein)
- cle-1 (Collagen alpha-1(XVIII) chain;Endostatin domain-containing protein;Fibronectin type-III domain-containing protein)
- cyp-44A1 (putative cytochrome P450 CYP44)
- daf-2 (Insulin-like receptor subunit beta;Protein kinase domain-containing protein;receptor protein-tyrosine kinase)
- dhrr-1 (G_PROTEIN_RECEP_F2_4 domain-containing protein)
- duox-2 (NAD(P)H oxidase (H2O2-forming))
- F25D1.3 (Interleukin-17)
- gpx-3 (Glutathione peroxidase 3)
- gst-10 (Glutathione S-transferase P 10;glutathione transferase)
- gst-23 (Glutathione S-transferase)
- hsp-110 (Heat shock protein 110)
- mec-6 (Mechanosensory abnormality protein 6)
- mtrr-1 (Methionine synthase reductase)
- pgp-1 (Multidrug resistance protein pgp-1)
- pgp-12 (P-GlycoProtein related)
- pgp-14 (P-glycoprotein 14)
- pgp-2 (ABC-type xenobiotic transporter)
- pgp-3 (Multidrug resistance protein pgp-3)
- pgp-4 (P-GlycoProtein related)
- pgp-5 (P-GlycoProtein related)
- pgp-6 (P-GlycoProtein related)
- pgp-7 (P-GlycoProtein related)
- pgp-8 (P-GlycoProtein related)
- pgp-9 (P-GlycoProtein related)
- poml-1 (PON (paraoxonase) and MEC-6 Like)
- poml-2 (Arylesterase)
- poml-3 (SMP-30/Gluconolactonase/LRE-like region domain-containing protein)
- poml-4 (Arylesterase)
- rho-1 (Ras-like GTP-binding protein rhoA)
- smf-1 (NRAMP-like transporter smf-1)
- smf-2 (NRAMP-like transporter smf-2)
- smf-3 (NRAMP-like transporter smf-3)
- srp-2 (Serpin domain-containing protein)
- srp-8 (Serpin domain-containing protein)
- sta-1 (Signal transducer and activator of transcription 1)
- vab-1 (Ephrin receptor 1)
- W01C8.5 (DM13 domain-containing protein)
- zmp-6 (Peptidase metallopeptidase domain-containing protein)

Disease: colitis
An inflammatory bowel disease that involves inflammation located in colon.
Identifier: DOID:0060180
Synonyms: colitides
Parent terms: is a inflammatory bowel disease; is a colonic disease
Child terms with annotated genes: ischemic colitis (2); chemical colitis (1); ulcerative colitis (57)
